Organism: Danio rerio
Source: Alliance of Genome Resources curated wild-type expression
Aspect: zebrafish anatomy

Genes expressed here (53):
- axin2 (axin 2 (conductin, axil)): (Larval:Days 7-13, RNA in situ) PMID:32641982
- ccn1 (cellular communication network factor 1): (Larval:Day 4, RNA in situ) PMID:20503371
- ccn2b (cellular communication network factor 2b): (Larval:Day 4, RNA in situ) PMID:20503371; (Hatching:Long-pec, RNA in situ) PMID:20503371; 1 more
- ccnd1 (cyclin D1): (Larval:Protruding-mouth, RNA in situ) PMID:31237961
- chpf2 (chondroitin polymerizing factor 2): (Larval:Protruding-mouth, RNA in situ) PMID:23703795; (Hatching:Long-pec, RNA in situ) PMID:23703795
- chpfa (chondroitin polymerizing factor a): (Hatching:Long-pec, RNA in situ) PMID:23703795
- chst11 (carbohydrate sulfotransferase 11): (Hatching:Pec-fin, RNA in situ) PMID:25793894; (Hatching:Long-pec, RNA in situ) PMID:25793894
- chst12a (carbohydrate sulfotransferase 12a): (Hatching:Long-pec, RNA in situ) PMID:25793894
- chst14 (carbohydrate sulfotransferase 14): (Hatching:Long-pec, RNA in situ) PMID:25793894
- chst3a (carbohydrate sulfotransferase 3a): (Larval:Protruding-mouth, RNA in situ) PMID:25793894
- chst7 (carbohydrate sulfotransferase 7): (Larval:Protruding-mouth, RNA in situ) PMID:25793894; (Hatching:Long-pec, RNA in situ) PMID:25793894
- chsy3 (chondroitin sulfate synthase 3): (Larval:Protruding-mouth, RNA in situ) PMID:23703795; (Hatching:Long-pec, RNA in situ) PMID:23703795
- col11a2 (collagen, type XI, alpha 2): (Hatching:Long-pec, RNA in situ) PMID:19210963
- col2a1a (collagen, type II, alpha 1a): (Larval:Day 4, RNA in situ) PMID:21723274; (Hatching:Long-pec, RNA in situ) PMID:24803652; 11 more
- creb3l2 (cAMP responsive element binding protein 3 like 2): (Pharyngula:Prim-25, RNA in situ) PMID:21729877
- csgalnact1a (chondroitin sulfate N-acetylgalactosaminyltransferase 1a): (Larval:Protruding-mouth, RNA in situ) PMID:23703795; (Hatching:Long-pec, RNA in situ) PMID:23703795
- csgalnact2 (chondroitin sulfate N-acetylgalactosaminyltransferase 2): (Hatching:Long-pec, RNA in situ) PMID:23703795
- dlx2a (distal-less homeobox 2a): (Hatching:Long-pec, RNA in situ) PMID:19797250; (Hatching:Long-pec, RNA in situ) PMID:22770980; 2 more
- dselb (dermatan sulfate epimerase like b): (Larval:Protruding-mouth, RNA in situ) PMID:25793894
- esrp1 (epithelial splicing regulatory protein 1): (Larval:Day 5, RNA in situ) PMID:29180615
- esrp2 (epithelial splicing regulatory protein 2): (Larval:Day 5, RNA in situ) PMID:29180615
- fli1 (Fli-1 proto-oncogene, ETS transcription factor): (Hatching:Long-pec, RNA in situ) PMID:23209659; (Larval:Day 4, RNA in situ) PMID:23209659
- gna13b (G protein subunit alpha 13b): (Larval:Day 4, RNA in situ) PMID:21113681
- gpc4 (glypican 4): (Larval:Day 4, RNA in situ) PMID:27908786
- gsc (goosecoid): (Hatching:Long-pec, RNA in situ) PMID:16364284
- hspa8 (heat shock protein 8): (Larval:Protruding-mouth, RNA in situ) PMID:17530925
- htt (huntingtin): (Larval:Protruding-mouth, RNA in situ) PMID:19193881
- ikzf5 (IKAROS family zinc finger 5): (Larval:Protruding-mouth, RNA in situ) PMID:23499657
- loxl3b (lysyl oxidase like 3b): (Hatching:Long-pec, RNA in situ) PMID:21244857
- mir140 (microRNA 140): (Larval:Protruding-mouth, RNA in situ) PMID:15919954
- mir214a (microRNA 214a): (Larval:Days 7-13, RNA in situ) PMID:29487295; (Larval:Days 14-20, RNA in situ) PMID:29487295
- mir27a (microRNA 27a): (Hatching:Long-pec, RNA in situ) PMID:28625871; (Larval:Protruding-mouth, RNA in situ) PMID:28625871
- myo1cb (myosin Ic, paralog b): (Larval:Protruding-mouth, immunohistochemistry) PMID:23715127
- pkd1l2a (polycystic kidney disease 1 like 2a): (Larval:Day 5, RNA in situ) PMID:28271061; (Larval:Protruding-mouth, RNA in situ) PMID:28271061; 1 more
- pkd1l2b (polycystic kidney disease 1 like 2b): (Larval:Day 5, RNA in situ) PMID:28271061
- pkd2 (polycystic kidney disease 2): (Larval:Day 5, RNA in situ) PMID:28271061
- pkd2l1 (polycystic kidney disease 2-like 1): (Larval:Day 5, RNA in situ) PMID:28271061; (Larval:Day 4, RNA in situ) PMID:28271061; 1 more
- plce1 (phospholipase C, epsilon 1): (Larval:Protruding-mouth, RNA in situ) PMID:19332147
- ponzr1 (plac8 onzin related protein 1): (Larval:Protruding-mouth, RNA in situ) PMID:17530925
- pthlha (parathyroid hormone-like hormone a): (Larval:Protruding-mouth, RNA in situ) PMID:22761277
- pwp2h (PWP2 small subunit processome component): (Larval:Protruding-mouth, RNA in situ) PMID:23408911; (Hatching:Long-pec, RNA in situ) PMID:23408911; 1 more
- runx2b (RUNX family transcription factor 2b): (Hatching:Long-pec, RNA in situ) PMID:17013873; (Larval:Day 4, RNA in situ) PMID:17013873
- sec13 (SEC13 homolog, nuclear pore and COPII coat complex component): (Larval:Day 4, RNA in situ) PMID:22609279
- sec23a (Sec23 homolog A, coat complex II component): (Hatching:Long-pec, RNA in situ) PMID:16980979; (Larval:Protruding-mouth, RNA in situ) PMID:16980979
- sec24d (SEC24 homolog D, COPII coat complex component): (Larval:Protruding-mouth, RNA in situ) PMID:20442775; (Larval:Day 4, RNA in situ) PMID:20442775
- sost (sclerostin): (Pharyngula:Prim-25, RNA in situ) PMID:22575304; (Larval:Protruding-mouth, RNA in situ) PMID:22575304; 4 more
- sox9a (SRY-box transcription factor 9a): (Larval:Protruding-mouth, RNA in situ) PMID:19638309; (Larval:Protruding-mouth, RNA in situ) PMID:22676467; 8 more
- sox9b (SRY-box transcription factor 9b): (Larval:Protruding-mouth, RNA in situ) PMID:20201106
- uxs1 (UDP-glucuronate decarboxylase 1): (Larval:Day 5, RNA in situ) PMID:20226781; (Larval:Protruding-mouth, RNA in situ) PMID:20226781
- wls (Wnt ligand secretion mediator): (Larval:Day 4, RNA in situ) PMID:27908786
- wnt5b (wingless-type MMTV integration site family, member 5b): (Larval:Day 4, RNA in situ) PMID:27908786
- wnt9a (wingless-type MMTV integration site family, member 9A): (Larval:Day 4, RNA in situ) PMID:21093584
- wwp2 (WW domain containing E3 ubiquitin protein ligase 2): (Larval:Protruding-mouth, RNA in situ) PMID:21427722; (Hatching:Long-pec, RNA in situ) PMID:21427722

Further genes annotated to more specific terms (104):
acana, adam12b, adamts15a, adarb1a, ankdd1b, atoh8, barx1, bglap, bmper, brpf1, cacna1c, ccn2a, clcn7, cnmd, cog4, col10a1a, col11a1a, col11a1b, col1a1a, col1a2, col22a1, col2a1b, col5a1, ctnnd1, ctsk,
cyp26a1, cyp26b1, dact1, dchs2, dcn, disc1, dlx1a, dlx2b, dlx3b, dlx4a, dlx4b, dlx5a, dlx6a, dym, eif3ea, etv5b, fam20b, fat3a, fgfr2, fgfr3, fjx1, foxe1, frk, gdf5, gdf6a,
gli3, gnav1, grip2b, hdac4, hspb1, ihha, ihhb, iqgap1, jun, lgr4, lgr6, matn1, matn4, mb, mgp, mkxa, msmo1, mt2, mustn1b, myl2a, nectin1a, nectin1b, neurod1, nfybb, nkx3-2,
nos2b, nr5a2, pappaa, pitx2, pitx3, pkd1a, polr1c, prg4b, ptch1, ptch2, ptgdsb.1, rspo2, rspo3, runx2a, sesn1, sgms2a, sgms2b, shox, six1b, sp7, sparc, spp1, tln1, tnfrsf1b, tnmd,
ucmaa, ucmab, vdra, xylt1

Structure: pharyngeal arch cartilage
Identifier: ZFA:0001460
Synonyms: pharyngeal arch cartilages; splanchnocranium cartilage
Parent terms: is a anatomical entity; is a cranial cartilage; part of splanchnocranium
Child terms with annotated genes: Meckel's cartilage (75); palatoquadrate cartilage (53); ceratohyal cartilage (63); hyosymplectic cartilage (18); basihyal cartilage (8); ceratobranchial cartilage (39); hypobranchial cartilage (7); epibranchial cartilage (3); articular cartilage (1)
